Transcription factor: BATF3 (basic leucine zipper ATF-like transcription factor 3)
Species: Homo sapiens
Database: ChEA3 tissue library, prostate
Content: genes co-expressed with the factor in samples of this tissue

Co-expressed genes (300):
RP11-345I18.4, SMIM43, RP11-397P13.6, RBMXP4, FAM163A, RP1-223H12.5, REN, COL25A1, SLC10A4, KCNT2, HSPA7, PDE6C, RP11-343H5.4, HNRNPKP5, RP11-1E1.2, CTD-2325A15.3, RP11-543B16.1, RP11-420C9.1, GORAB, PRSS44P, BMP3, RP3-469D22.1, FMO4, RP11-456P18.2, RP11-348H3.2,
NLRP3, RP11-379F4.1, RP11-299J3.6, RP11-481H12.1, SLAMF7, RP11-345I18.1, RP11-40B20.1, KRT8P44, ZBTB12BP, IL15RA, FMO6P, RP5-979D14.1, AC006335.11, GJC2, UQCRBP3, RP11-568K15.2, RP4-725K1.1, NR1I2, RP11-434H6.2, AC016753.1, RP11-115L11.1, RP11-39E3.4, NUAK2, KRT8P29, RP11-1365D11.1,
ATP5MC1P3, FAM86MP, RPS27, C1GALT1C1L, ADRA2B, RBP2, RGS16, RPSAP70, RP11-356C4.6, DYRK3, PTTG2, CHRNB3, IGSF10, KCNH1, KRT18P34, AC090602.2, RP11-397E7.4, AGBL2, CHST13, RP11-231E6.3, ZNF847P, RRM2P2, GOLT1A, RP11-1134I14.2, AC098614.2,
RP11-820K3.3, SGO1P1, RP11-731D1.3, CRYGS, COLGALT2, MGARP, NRROS, RP11-397P13.7, RIMKLBP2, CD1E, TP53BP2, NEBL, ZBTB49, FCF1P7, SLAMF1, CLCF1, FAM89A, FASLG, LRRC18, SNX25P1, XAGE5, CDK4P1, AC068134.10, MTND4LP9, SLAMF6,
CFHR1, RP11-147I3.1, SEMA5B, STK32B, MAP10, RP11-432M8.18, FAM78B, RP11-367H5.8, SERTAD4, COL6A4P2, RP11-255B23.1, AC125238.3, PRSS42P, AC096921.2, CHRNA10, CFAP90, NKD2, RASL11B, PHACTR2P1, S100A13, CRHBP, GSTO3P, MROH9, DKK2, RP11-443P15.2,
CFAP96, LRRN2, RP11-333E13.4, CTD-2381F24.1, UROC1, FCGR2C, APOC4, PMCHL1, OLFML2B, RP11-613F22.6, RRH, OR14L1, AC108448.2, WFDC8, MS4A18, OR6L1P, C4orf17, TNN, DDX11L2, PTH1R, AC019097.7, RPSAP19, PDCL3P4, MPZ, RP11-472B18.1,
EBAG9P1, TSNAX-DISC1, RTP4, C1orf56, ZIK1P1, HMGB1P7, LEAP2, GPR52, POU5F1P5, HSD3BP3, TM4SF19, RD3, RP4-612B18.3, CAPSL, CHRNA9, KCNK2, RP11-365D9.1, OR52M1, RP4-798A17.5, TULP1, MPRIPP1, RP11-401N16.2, ANKDD1B, SLC9C1, POLR3C,
NUTM2HP, STX18, MTRNR2L2, POU5F1P6, DRC12, TRPC3, CD8B2, RETNLB, HHIPL2, OR5B21, LGALS4, RP11-317F20.2, RP11-697H9.5, C1orf105, DUSP12, RP11-85D18.1, BTLA, CATSPERE, CD200R1, WNT6, GAPDHP25, HMGB1P3, CTD-2010I16.1, AC098831.4, C1orf198,
RCC2P8, RP11-149P14.1, ABCG5, BGLAP, SALL4P1, GGT8P, RP11-12L8.2, IL24, RP11-442P12.2, TPT1P10, RP11-588F10.1, RP11-84O12.2, RPL31P15, CRYGD, FCMR, SNRPGP9, CTD-2124B8.2, AP002381.2, CSN1S1, TRIM61, YY1P1, ZSWIM5P3, RP4-635A23.3, ATP6V1G1P4, C4orf51,
CMTM8, RPS12P5, PIN1P1, ICAM4, AC138517.6, CAPN8, LDHAL6A, CFAP58, RPS2P45, VAX2, RP11-91P24.1, RP11-811I15.1, IL10, SHOX2, CD244, NUTF2P5, CACNG2, RP11-101B14.1, SPINK2, TAS2R1, HMGB1P30, FRG2C, RP11-478C1.8, ZNF670, PPIAP30,
AC018892.9, RPS3AP6, CD8B, NAT8B, RP11-399K21.5, KLKB1, MS4A14, MTCO2P21, DNASE1L3, PABPC1P8, RP11-293G6__B.8, RTP1, DMGDH, TLR5, MTND5P25, MARCKSL1P1, JTB, RPL12P31, EIF4BP2, AP000580.1, NOCT, PRAMEF7, FTH1P4, EIF4A1P8, ANKRD53,
OR51H1, GPBAR1, PABPC4L, RP11-730A19.9, AC108925.1, NPM1P30, CH25H, CYCSP34, UTP25, FDCSP, AC021106.1, PPP1R1AP1, RP11-241I20.1, HMGB1P31, RP11-113K21.1, FAHD2CP, CFL1P2, IL36RN, GZMK, CROCCP5, AP000662.9, RP11-526K21.2, AC004453.8, RPL23AP22, OR10V3P
